Organism: Canis lupus familiaris
Source: Gene Ontology annotations
Aspect: cellular component
Evidence codes: IBA biological aspect of ancestor; IEA electronic annotation; ISS sequence or structural similarity

Genes annotated directly (9):
- ANK3 (ankyrin 3): is active in, IEA
- GUCA1A (guanylate cyclase activator 1A): is active in, IEA
- GUCY2D (guanylate cyclase 2D, retinal): is active in, IBA; IEA | located in, IEA
- PDE6A (phosphodiesterase 6A): is active in, IBA | located in, ISS; IEA
- PDE6B (phosphodiesterase 6B): is active in, IBA | located in, IEA; ISS
- PDE6G (phosphodiesterase 6G): is active in, IBA | located in, IEA
- PDE6H (phosphodiesterase 6H): is active in, IBA | located in, IEA
- PRCD (photoreceptor disc component): is active in, IBA | located in, IEA
- RHO (rhodopsin): located in, IEA; ISS

Genes annotated directly: located in, IEA (5):
- CDHR1 (cadherin related family member 1)
- CNGB1 (cyclic nucleotide gated channel subunit beta 1)
- GUCA1C (guanylate cyclase activator 1C)
- PDE6C (phosphodiesterase 6C)
- ROM1

GO term: photoreceptor outer segment membrane
The membrane surrounding the outer segment of a vertebrate photoreceptor.
Identifier: GO:0042622
Parent terms: is a ciliary membrane; part of photoreceptor outer segment
